# endoplasmic reticulum membrane organization

Organism: Danio rerio
Source: Gene Ontology annotations
Aspect: biological process
Evidence codes: IBA biological aspect of ancestor; IMP mutant phenotype; ISS sequence or structural similarity

A process that is carried out at the cellular level which results in the assembly, arrangement of constituent parts, or disassembly of an endoplasmic reticulum membrane.

Genes annotated directly (2):
- reep5 (receptor accessory protein 5): involved in, IMP PMID:32075961
- steep1 (STING1 ER exit protein 1): involved in, ISS (part of endoplasmic reticulum to Golgi vesicle-mediated transport); IBA

Further genes annotated to more specific terms (5):
rtn1b rtn2a rtn3 vcpip1 zgc:158270

Identifier: GO:0090158
Synonyms: endoplasmic reticulum membrane organisation
Parent terms: is a membrane organization; part of endoplasmic reticulum organization
Child terms with annotated genes: endoplasmic reticulum membrane fusion (1); endoplasmic reticulum tubular network membrane organization (4)
